Organism: Homo sapiens
Source: Harmonizome dataset GO Biological Process Annotations
Set type: biological process
Association: gene-biological process associations from curated gene annotations
Measurement: association by literature curation

Genes (27):
- MDGA1 (MAM domain containing glycosylphosphatidylinositol anchor 1)
- CX3CR1 (C-X3-C motif chemokine receptor 1)
- RAC1 (Rac family small GTPase 1)
- FGF13 (fibroblast growth factor 13)
- NKX2-1 (NK2 homeobox 1)
- ARX (aristaless related homeobox)
- DAB1 (DAB adaptor protein 1)
- POFUT3 (protein O-fucosyltransferase 3)
- NRP1 (neuropilin 1)
- DISC1 (DISC1 scaffold protein)
- RTN4 (reticulon 4)
- GLI3 (GLI family zinc finger 3)
- EFHC1 (EF-hand domain containing 1)
- HTR6 (5-hydroxytryptamine receptor 6)
- DIXDC1 (DIX domain containing 1)
- FBXO45 (F-box protein 45)
- SEMA3A (semaphorin 3A)
- POU3F3 (POU class 3 homeobox 3)
- RELN (reelin)
- LHX6 (LIM homeobox 6)
- PEX13 (peroxisomal biogenesis factor 13)
- PSEN1 (presenilin 1)
- EGFR (epidermal growth factor receptor)
- POU3F2 (POU class 3 homeobox 2)
- LRP6 (LDL receptor related protein 6)
- ADGRG1 (adhesion G protein-coupled receptor G1)
- NDEL1 (nudE neurodevelopment protein 1 like 1)

Set: cerebral cortex cell migration
The orderly movement of cells from one site to another in the cerebral cortex. (Gene Ontology, GO_0021795)
Link: http://amigo.geneontology.org/amigo/term/GO:0021795
